Gene set: IDH3B
Species: Homo sapiens
Database: Harmonizome dataset Pathway Commons Protein-Protein Interactions
Description: isocitrate dehydrogenase 3 (NAD+) beta. Isocitrate dehydrogenases catalyze the oxidative decarboxylation of isocitrate to 2-oxoglutarate. These enzymes belong to two distinct subclasses, one of which utilizes NAD(+) as the electron acceptor and the other NADP(+). Five isocitrate dehydrogenases have been reported: three NAD(+)-dependent isocitrate dehydrogenases, which localize to the mitochondrial matrix, and two NADP(+)-dependent isocitrate dehydrogenases, one of which is mitochondrial and the other predominantly cytosolic. NAD(+)-dependent isocitrate dehydrogenases catalyze the allosterically regulated rate-limiting step of the tricarboxylic acid cycle. Each isozyme is a heterotetramer that is composed of two alpha subunits, one beta subunit, and one gamma subunit. The protein encoded by this gene is the beta subunit of one isozyme of NAD(+)-dependent isocitrate dehydrogenase. Three alternatively spliced transcript variants encoding different isoforms have been described for this gene. [provided by RefSeq, Jul 2008] (NCBI Entrez Gene Database, 3420)
Link: http://www.ncbi.nlm.nih.gov/gene/3420
Set type: interacting protein
Association: protein-protein associations from low-throughput or high-throughput protein-protein interaction data
Measurement: association by data aggregation

Genes (229):
SLC25A1 RNGTT ATP5MF MAX ACTL6A OAT ALDH18A1 RFC2 TRIM28 PCBP1 NUP133 MCM7 POLR2A DPM1 SLC25A11 COPG2 SMC4 EIF4A1 NONO P4HA1 HDAC2 IPO13 SLC25A12 CCN1 PTPN14
KPNA4 PPP6C LMNA POLD1 SUMO2 POLR2B TCP1 DHX15 HUWE1 EP400 GANAB XRN1 PSMD2 SEC61A1 DDX3X CDK1 SQOR PSMD3 IPO7 NDUFS2 CHTF18 PRMT1 UBE3C AASS PLK1
ARF4 ASS1 PSMC4 NDUFA8 HSPB1 SSR4 PSMA2 HIGD1A SLIT2 TOP1 GTF3C3 TUBGCP2 DIMT1 TP53 CEPT1 ZNF281 HSPD1 MSH6 MAPKAP1 KPNA2 NDUFS1 PTGES2 PPT1 EEF1G ATXN2
CCT8 GTF3C4 ALDH1B1 CSE1L YWHAE ZNF121 LONP1 CCT6A EIF3E PSMC6 SNRNP200 DNAJA3 FBL IQGAP2 ATP2A2 HNRNPK TTC27 RPN1 PSMB5 YWHAB GCN1 DNAJB6 PSMB1 TUBA4A IPO4
RUVBL1 MSH3 XRCC6 ATP1A1 UBR2 XRCC5 PSMA1 BCR MYC NDUFS3 ABCB7 PSMA4 EIF4ENIF1 ELP1 ARL1 DYNC1H1 PSMA5 NDUFA5 MMS19 HSPH1 MRPS22 SPTLC1 WDR77 SARS1 IDH3A
U2SURP ADRB2 DDX1 GTF2I AKAP8L IGF2BP1 DNAJA2 HASPIN COPG1 SUCLG1 FBXW7 ERCC3 GCDH IRAK1 E2F1 RPP30 MSH2 YWHAQ PSMB3 CCT4 RFC3 ATP5F1C GTF3C2 TUBG1 SMC2
IRS4 PSMC1 PPP1CA C1QBP IGF2BP2 MYBBP1A KPNB1 SMARCC1 PRPF6 SLC25A13 XPOT TRRAP AKAP8 PSMD4 PELO PSMA7 NUP153 IQGAP3 SQSTM1 MYO9B PHLDA3 MAPK6 SHOC2 HELLS MYO9A
RAF1 SMARCA5 RANBP2 XPO5 NOP56 ARHGEF2 HACL2 CHD4 MYO5C DDX20 SKP1 TMPO NUCLEOLIN MARS1 IDH3G ETFA EIF3I PLOD3 RUVBL2 TOP2A PSMC3 PSMC2 CCT2 GTF3C1 HNRNPA0
TAF1 MOGS MRPS34 RPN2 RAB35 PSME4 CCT3 FANCD2 LRPPRC PRKDC UBC RFC5 HADHB ACOT8 XPO1 HDAC1 IPO9 RNH1 POLE EFTUD2 PSMA3 HNRNPF TRMT1L NEK9 FBXW8
DDX52 PSMB4 CCT5 H2BC13
